# nuclear estrogen receptor binding

Organism: Dictyostelium discoideum
Source: Gene Ontology annotations
Aspect: molecular function
Evidence codes: ISS sequence or structural similarity

Binding to a nuclear estrogen receptor.

Genes annotated directly (1):
- prmt2 (protein arginine methyltransferase): enables, ISS

Identifier: GO:0030331
Parent terms: is a nuclear receptor binding
